Sh2d4a
Mus musculus, miEAA, miRTarBase mature

microRNAs (14):
- mmu-miR-702-3p
- mmu-miR-200c-3p
- mmu-miR-742-3p
- mmu-miR-292a-5p
- mmu-miR-3065-5p
- mmu-miR-3057-3p
- mmu-miR-200b-3p
- mmu-miR-429-3p
- mmu-miR-1903
- mmu-miR-290a-5p
- mmu-miR-693-5p
- mmu-miR-3064-3p
- mmu-miR-128-3p
- mmu-miR-1930-5p
